PMC6996360-HEP4-4-219-s001.xlsx-M0 M2-up-Ensembl Gene Name
Homo sapiens, Enrichr library Rummagene signatures

Study: PMC6996360
Set type: gene sets mined from supplementary tables of open-access papers
Resource: https://rummagene.com/

Labelled up (24):
SLC22A14, AKAP7, TXNL4B, CCNT1, ATP6V1B2, NPY4R, SLC12A8, PAGR1, ECH1, SNAP29, UBE2E3, NDUFS8, KRIT1, TKFC, MFSD6L, SLC15A1, NPY4R2, MTIF2, CYP51A1, HAPSTR1, SCAI, STRA6, SCARA5, SDS
